# hsa-miR-500a

Organism: Homo sapiens
Source: Harmonizome dataset TargetScan Predicted Nonconserved microRNA Targets
Set type: microRNA
Association: target gene-microRNA associations predicted using nonconserved miRNA seed sequences
Measurement: association by computational motif search

microRNA 500a. microRNAs (miRNAs) are short (20-24 nt) non-coding RNAs that are involved in post-transcriptional regulation of gene expression in multicellular organisms by affecting both the stability and translation of mRNAs. miRNAs are transcribed by RNA polymerase II as part of capped and polyadenylated primary transcripts (pri-miRNAs) that can be either protein-coding or non-coding. The primary transcript is cleaved by the Drosha ribonuclease III enzyme to produce an approximately 70-nt stem-loop precursor miRNA (pre-miRNA), which is further cleaved by the cytoplasmic Dicer ribonuclease to generate the mature miRNA and antisense miRNA star (miRNA*) products. The mature miRNA is incorporated into a RNA-induced silencing complex (RISC), which recognizes target mRNAs through imperfect base pairing with the miRNA and most commonly results in translational inhibition or destabilization of the target mRNA. The RefSeq represents the predicted microRNA stem-loop. [provided by RefSeq, Sep 2009] (NCBI Entrez Gene Database, 574502)

Genes (382):
MTMR6 SIK3 CCNC NLRP11 SLC35A3 ZNF718 SNX13 ZNF274 SMC4 LEKR1 CROT RFESD TEKT3 SLF2 CLDN1 TM9SF1 PCOLCE2 SRSF3 TMEM268 ARHGAP20 NFE2L2 TMBIM4 LOC730159 LAMA3 DENND10
CCDC17 DCLRE1A TRA2B EXOC4 DENND6A SRGN EPB41L5 PUS3 IFRD2 C8orf34 EVA1A SKA3 IL18BP STK26 LINC02909 TRABD SH2D1A RPS27L ZFP91 ZNF451 METTL21A SLC9C2 ODR4 C18orf54 ENPP4
ZNF654 NALCN BCL10 ARHGAP28 RFX3 ACP1 SCYL2 LHFPL1 SUB1 PRRC2A PPP2R2A AHR SPATS2L PPCS TTLL2 CHIC2 BPNT2 C7 FGF23 NDUFB2 NPVF TOGARAM1 ZSCAN20 EMP1 RABGEF1
MLLT10 PWP1 NEIL3 ABCG5 MIS12 ABCA13 IFT25 TAX1BP1 SLITRK6 FZD2 CIMIP6 KCNJ13 TMEM14B CFAP57 ZNF805 GEMIN5 CBLN4 PPIL2 LINC03042 MTMR11 KNL1 KCNK1 MYB GATA2 OAT
RYK ST6GAL1 TXNRD1 IBA57 ODF2L TSLIG2 UBE3D FAM91A1 COL25A1 SHMT1 P4HA3 HTR3D DYNLT2 LARP1B CS ANPEP POLK IL10RA USP28 AKR7L ALS2 SOX6 RTN4IP1 BBS9 TUT7
DYDC2 CLEC14A H2AX DNAH12 UBE3A CCP110 ERCC6 TAC3 RFTN2 HDGFL3 SMIM20 LRRC49 SHISA2 THSD7B CSTF3 ZNF551 ZNF286B ACYP1 TRNAU1AP CCNYL1 XPO1 TCEAL8 C12orf71 GABRA4 ZNF286A
ZBTB41 KIAA0825 KASH5 SEMA3E SMYD2 HINT3 PURA FCHO2 ARHGEF33 PABPC4 TMEM145 REEP1 FBXO42 SGK1 KLHL15 HCN1 AFM TAF9 SLC68A1 JADE3 NAF1 CD2AP BIRC2 PLA2R1 TMEM254
CUL1 ZFR NNT CCDC121 VASH2 IRAK3 LEPROTL1 MAB21L1 EHBP1 LAP3 CLIC4 PTPN20 BEND2 ZIC2 ADGRG6 GTF2E2 C3orf38 SLC39A8 NHLRC1 UTF1 CNOT10 SCYL3 CLCN6 IRX5 DGKB
KCTD12 DNAJC25 PDK2 BRWD3 SCN3A HDAC9 MAPK6 CEP126 CTSO FJX1 NSMAF ING3 AMER3 HKDC1 PIGN CEP63 SLC25A32 RBM4B ZNF641 SLC35G3 ARFGEF3 C17orf75 RNF13 PROSER2 MLANA
PRORP RAPH1 ACE2 IER3IP1 MAGEF1 ANKIB1 LTN1 CXCL8 SMIM8 FOSL2 FRA10AC1 CFAP91 NFIL3 PTPRB HAUS3 ABCB5 LPAR1 SIPA1L3 ADARB1 CIAO2A ANKRD6 NAP1L5 TEX15 ZMAT4 TBC1D15
MEP1B SPRTN PTPN21 SYT14 PKNOX2 TMEM43 MTRNR2L7 CCR8 MYLK4 MAGEC1 NCOA6 LINC02897 IGLON5 DMRTC2 SERBP1 PDE3A FUBP1 TM4SF18 EPHA3 PLEKHH1 TMEM100 ZNF483 IHO1 B3GALT1 RDH11
RHPN2 RFX5 NEDD9 C15orf32 PEDS1-UBE2V1 WSB1 GLDN NIPSNAP3B ARL13A UNC80 ATP6V1H DDX3X MSL3 ANGPTL5 FOXC1 KDM3B SLC12A3 ARHGEF38 PPP1R14C UBE2V1 ATP7A XRN1 ZBTB8A TEX12 UBXN8
TTI2 GPX8 GLYATL1 SMOX SUCLA2 FGF18 SPEF2 SLC4A4 SYNJ2BP GFOD1 CDKN2B GRAMD4 C12orf76 DRG2 DDX46 SVIP ZNG1F ZNG1E ZNG1C SNX22 ZNG1B ZNG1A RALGPS1 MIER1 GDAP2
RBM41 AVPR1A ZNF844 BMPR1A BCL2L15 HK2 UBE2R2 LSM14A TNC NLRP1 DNAJC6 SLC10A7 OLFM3 FUT9 TMX4 DACH1 METTL14 LCOR FLCN RAB29 MCOLN2 SNCA PSMD6 S1PR2 MTMR9
SIKE1 CDIN1 FFAR4 PSMA8 FBXO3 GALK2 SLC25A20 C9orf40 MPP7 STK4 CEP57 SYNJ2 SRPK1 WARS2 TRIM58 PTP4A1 MBOAT2 PEX2 MTSS1 ST8SIA3 ZNF850 CYCS SULT1C2 TF SPOPL
RPTN RACGAP1 PPFIA1 ZNF160 HNRNPDL SFT2D3 CNTLN

Link: http://www.targetscan.org/cgi-bin/targetscan/vert_70/targetscan.cgi?mirg=hsa-miR-500a
